FBLN1 (Homo sapiens): relations recorded in MSigDB transcription factor motif sets

FBLN1 has its expression controlled by ESRRA; HNF4A; LEF1; NR2F2; PITX2.